Organism: Homo sapiens
Source: Enrichr library CellMarker Augmented 2021
Set type: marker genes of a cell type
Resource: http://biocc.hrbmu.edu.cn/CellMarker/

Genes (91):
- ABHD12B (abhydrolase domain containing 12B)
- ACBD7 (acyl-CoA binding domain containing 7)
- ACVR2B (activin A receptor type 2B)
- ADCY2 (adenylate cyclase 2)
- ANKRD18CP (ankyrin repeat domain 18C, pseudogene)
- APELA (apelin receptor early endogenous ligand)
- ATCAY (ATCAY kinesin light chain interacting caytaxin)
- ATXN3 (ataxin 3)
- C1orf94 (chromosome 1 open reading frame 94)
- CA14 (carbonic anhydrase 14)
- CALB1 (calbindin 1)
- CCDC172 (coiled-coil domain containing 172)
- CDX4 (caudal type homeobox 4)
- CECR2 (CECR2 histone acetyl-lysine reader)
- CER1 (cerberus 1, DAN family BMP antagonist)
- CHST6 (carbohydrate sulfotransferase 6)
- CLDN6 (claudin 6)
- CNTNAP2 (contactin associated protein 2)
- COL9A1 (collagen type IX alpha 1 chain)
- CRIPTO (cripto, EGF-CFC family member)
- CRIPTO3 (cripto, EGF-CFC family member 3)
- CRYGEP (crystallin gamma E, pseudogene)
- DDX25 (DEAD-box helicase 25)
- DPPA2 (developmental pluripotency associated 2)
- DPPA3 (developmental pluripotency associated 3)
- DPPA4 (developmental pluripotency associated 4)
- DPPA5 (developmental pluripotency associated 5)
- DRAXIN (dorsal inhibitory axon guidance protein)
- ECEL1P1 (endothelin converting enzyme like 1 pseudogene 1)
- FAM120A2P (family with sequence similarity 120A2, pseudogene)
- FGF13 (fibroblast growth factor 13)
- FGF4 (fibroblast growth factor 4)
- FLVCR1 (FLVCR choline and heme transporter 1)
- FOXH1 (forkhead box H1)
- FOXI3 (forkhead box I3)
- FZD3 (frizzled class receptor 3)
- GABRB3 (gamma-aminobutyric acid type A receptor subunit beta3)
- GDF3 (growth differentiation factor 3)
- GLB1L3 (galactosidase beta 1 like 3)
- GRID2 (glutamate ionotropic receptor delta type subunit 2)
- GRM4 (glutamate metabotropic receptor 4)
- HES3 (hes family bHLH transcription factor 3)
- HHLA1 (HHLA1 neighbor of OC90)
- IGDCC3 (immunoglobulin superfamily DCC subclass member 3)
- L1TD1 (LINE1 type transposase domain containing 1)
- LIN28A (lin-28 RNA binding posttranscriptional regulator A)
- LRAT (lecithin retinol acyltransferase)
- LRRK1 (leucine rich repeat kinase 1)
- NANOG (Nanog homeobox)
- NANOGP1 (Nanog homeobox pseudogene 1)
- NANOGP8 (Nanog homeobox retrogene P8)
- NKX1-2 (NK1 homeobox 2)
- NR6A1 (nuclear receptor subfamily 6 group A member 1)
- OR52A1 (olfactory receptor family 52 subfamily A member 1)
- OTX2 (orthodenticle homeobox 2)
- PCDH11X (protocadherin 11 X-linked)
- PCDHA10 (protocadherin alpha 10)
- PCYT1B (phosphate cytidylyltransferase 1B, choline)
- POU2F1 (POU class 2 homeobox 1)
- POU5F1 (POU class 5 homeobox 1)
- PRDM14 (PR/SET domain 14)
- PTCHD1 (patched domain containing 1)
- PTPRZ1 (protein tyrosine phosphatase receptor type Z1)
- RBFOX3 (RNA binding fox-1 homolog 3)
- RND2 (Rho family GTPase 2)
- RNFT2 (ring finger protein, transmembrane 2)
- RTP1 (receptor transporter protein 1)
- SALL3 (spalt like transcription factor 3)
- SALL4 (spalt like transcription factor 4)
- SCGB3A2 (secretoglobin family 3A member 2)
- SHISA9 (shisa family member 9)
- SLC7A3 (solute carrier family 7 member 3)
- SLCO1A2 (solute carrier organic anion transporter family member 1A2)
- SOX2 (SRY-box transcription factor 2)
- SOX3 (SRY-box transcription factor 3)
- SPMIP5 (sperm microtubule inner protein 5)
- SYT6 (synaptotagmin 6)
- TERF1 (telomeric repeat binding factor 1)
- TRIM71 (tripartite motif containing 71)
- TRIML2 (tripartite motif family like 2)
- TSSC2 (tumor suppressing subtransferable candidate 2 (pseudogene))
- TTYH1 (tweety family member 1)
- TUNAR (transmembrane neural differentiation associated intracellular calcium regulator)
- VASH2 (vasohibin 2)
- VRTN (vertebrae development associated)
- ZBTB8B (zinc finger and BTB domain containing 8B)
- ZDHHC22 (zDHHC palmitoyltransferase 22)
- ZFP42 (ZFP42 zinc finger protein)
- ZIC3 (Zic family zinc finger 3)
- ZNF519 (zinc finger protein 519)
- ZSCAN10 (zinc finger and SCAN domain containing 10)

Gene set: Stem cell:Ovarian Cortex
